# oocyte associated follicular epithelium

Organism: Drosophila melanogaster
Source: FlyBase phenotype annotations (phenotypic class, or the anatomical structure affected)

A columnar epithelium which surrounds the oocyte except at the anterior where the oocyte contacts the nurse cells. The basal side of this epithelium is associated with a basement membrane and faces away from the oocyte. The apical side faces the vitelline membrane, which separates this epithelium from the oocyte.

Genes whose perturbation gives this phenotype (13):
- alc (alicorn): alc<Ad2> (somatic clone) PMID:18562613; alc<Δ12.125> (somatic clone) PMID:18562613
- aPKC (atypical protein kinase C): aPKC<k06403> (somatic clone) PMID:37953688
- baz (bazooka): baz<4> (somatic clone) PMID:37953688
- Chsy (Chondroitin sulfate synthase): Chsy<2> PMID:37694610
- dlg1 (discs large 1): dlg1<14> (somatic clone) PMID:37953688; dlg1<12> (somatic clone) PMID:37953688
- gevuinanut: gevuinanut<46.3> (somatic clone) PMID:23450845
- Gmd (GDP-mannose 4,6-dehydratase): Gmd<brazilnut-10.8> (somatic clone) PMID:23450845; Gmd<brazilnut-17.6> (somatic clone) PMID:23450845
- kug (kugelei): kug<ΔICD.3xGFP> (cell non-autonomous, somatic clone) PMID:28292425; kug<N103-2> (cell non-autonomous, somatic clone) PMID:28292425; kug<N103-2> PMID:28292425; 1 more
- kuz (kuzbanian): kuz<soynut-46.10> (somatic clone) PMID:23450845
- l(2)gl (lethal (2) giant larvae): l(2)gl<27S3> (somatic clone) PMID:37953688; l(2)gl<kolanut-43.4> (somatic clone) PMID:23450845; l(2)gl<4> (somatic clone) PMID:37953688
- Lar (Leukocyte-antigen-related-like): Lar<13.2> (cell autonomous, somatic clone) PMID:28292425
- pinenut: pinenut<46.2> (somatic clone) PMID:23450845; pinenut<43.1> (somatic clone) PMID:23450845
- SCAR (SCAR): SCAR<k13811> (cell non-autonomous, somatic clone) PMID:28292425

Further genes annotated to more specific terms (8):
beta-Spec, bun, CG7483, 18w, Ras85D, RpS5b, Su(var)3-3, N

Identifier: FBbt:00007030
Parent terms: is a cuboidal/columnar epithelium; is a female-specific anatomical entity; part of egg chamber
Child terms with annotated genes: main body follicle cell (8)
